Organism: Rattus norvegicus
Source: miEAA, miRBase Seed family mature

microRNAs (1):
rno-miR-7578

microRNA set: GUGGCUC
